GO term: amino acid transport
Species: Bos taurus
Database: Gene Ontology annotations
Description: The directed movement of amino acids, organic acids containing one or more amino substituents, into, out of or within a cell, or between cells, by means of some agent such as a transporter or pore.
Identifier: GO:0006865
Parent terms: is a transport
Child terms with annotated genes: amino acid transmembrane transport (91); acidic amino acid transport (29); basic amino acid transport (17); neutral amino acid transport (42); L-amino acid transport (63); gamma-aminobutyric acid transport (8); methionine transport (1); ornithine transport (5); tryptophan transport (2); D-amino acid transport (2); amino acid import (1); amino acid neurotransmitter reuptake (1)
Aspect: biological process
Evidence codes: IBA biological aspect of ancestor; IEA electronic annotation; ISS sequence or structural similarity

Genes annotated directly (4):
- CLN3 (CLN3 lysosomal/endosomal transmembrane protein, battenin): involved in, IBA; IEA
- LOC525820 (cationic amino acid transporter 3): involved in, IEA; IBA
- SLC38A2 (solute carrier family 38 member 2): involved in, ISS; IEA
- SLC7A3 (solute carrier family 7 member 3): involved in, IEA; IBA

Genes annotated directly: involved in, IBA (19):
SLC6A11, SLC7A4, LOC510904, SLC6A2, MGC139164, SLC6A4, SLC7A14, SLC6A3, SLC6A13, LOC785933, LOC514552, E1BHC0, SLC6A8, SLC6A6, LOC789418, A0A3Q1NM14, SLC3A1, LOC617141, LOC785907

Genes annotated directly: involved in, IEA (9):
MGC138914, SLC7A11, SLCO5A1, LOC504861, SLC7A2, SLC7A1, SLC6A20, SLC3A2, SLC7A8

Further genes annotated to more specific terms (80):
MFSD12, SLC6A9, SFXN3, LRRC8B, LOC112442239, SLC25A15, SLC38A1, SLC38A10, SLC38A6, SFXN2, LOC112442379, SLC38A3, SLC6A1, SLC6A5, SLC25A22, SLC47A1, SLC38A8, SLC6A19, CLTRN, ARL6IP5, VPS54, CTNS, SLC25A12, SLC22A2, LOC513941,
LOC104968422, LOC527385, SLC43A2, LLGL2, SLC7A10, SLC38A9, TTYH3, SLC38A7, LRRC8E, SLC25A29, SLC36A2, SLC6A17, SLC1A1, SLC66A1, SLC7A7, SLC36A1, SLC17A7, SLCO3A1, A0AAA9TEL7, SLC32A1, SFXN1, TTYH1, SLC1A6, SLC25A13, SLC1A2,
LOC506670, SLC38A5, TMEM44, SLC38A11, SLC6A12, SLC36A4, SLC22A4, SLC25A45, SLC7A6, LRRC8C, LOC528332, SLC7A9, SLC25A38, SLC17A6, UCP2, SLC1A3, SLC1A4, A0AAA9SJV2, LOC112442412, SLC43A1, GJA1, SLC15A4, SLC6A15, SLC16A2, LOC112442378,
SLC1A5, KCNK1, SLC25A26, LOC515755, SLC1A7
